Dlx3 (distal-less homeobox 3)
Mus musculus, ChIP-Atlas target genes

Method: ChIP-seq peaks within 1 kb of the transcription start site, averaged over public experiments; at most 1,000 genes are listed

Genes ranked by mean peak score (1000):
Sspn, Asmt, Dynlt2a2, Dynlt2a3, Rps29, Pnrc1, Ermardl2, Gpx1, Tcte3, Ermardl1, Ermard, Klf3, Dyrk1b, Oasl1, Wipi2, Rfx5, Cdk4, Thap12, Ubb, Cyth1, Nup50, Pnrc2, Rnf149, Spen, Birc5,
Agps, Ddit4, Gm2a, Clpx, Xpo5, Polh, Kifap3, Rcl1, Rasgef1b, Dpf2, Grb2, Pdcd4, Adss, Fam177a2, Fam177a, Ttc9c, Hnrnpul2, Rps6ka5, Perp, Map1s, Ptk2, Ehmt1, Spag9, Vcp, Hs6st1,
Sugp2, Morc3, Armc6, Sde2, Wdr18, Mknk1, Spty2d1, Pgam1, Ypel2, Get1, Hnrnpc, Arl8b, Hsf1, Bop1, Aadacl2fm1, Tmem170b, Kctd11, Nras, Sesn3, Ndufa9, Mypop, Zfp639, Ccnt2, Slc7a11, Ppp6r1,
Alkbh5, Usp37, Ovol1, Oser1, Cnot9, Mapk14, Cebpa, Specc1l, Mis18a, Atf3, Txnl4a, Snrpc, Sec61a1, Naa12, Crtc1, Ssbp2, Slc18a1, Rreb1, Msl2, Erlin2, Atp6v1b2, Ap5b1, Gorasp2, Siral2, Akap8,
Kbtbd7, Pttg1ip, Mex3d, Usp12, P4ha1, Zfp473, Vrk3, Them4, Rock1, Magi1, Trappc9, Hbp1, Trp53inp1, Gopc, Gale, Tmtc3, Cep290, Hook2, Ppp1cb, Ifrd2, Hspa14, Gtf2a1, Gatad2a, Cdnf, Chordc1,
Uvssa, Ubr4, Dync1li1, Stam2, Mbd3, Klhl9, Ist1, Stat3, Picalm, Otud6b, Nme1, Lmbrd1, Cic, Srrm1, Agpat5, Zfp664, Sec24c, Hsdl2, Hibch, Ccdc92, Ncapg2, Mapk3, Top6bl, Cct8, Mrpl48,
Cdc42bpb, Tppp, Inpp5k, Crebrf, Bltp2, Zxdc, Vmn2r4, Gsta5, Actr3, Actn4, Susd6, Smg9, Depdc5, Cenpu, Rsrp1, Ddx42, Copg1, Ccdc47, Birc6, 2300009A05Rik, Mtch2, Hsp90aa1, Bnip3l, Wdfy2, Phlda1,
Septin2, Hdlbp, Usp32, Metap1, Flywch1, Tollip, Spg7, Rbx1, Yars1, S100pbp, Mrpl45, Gpd1l, Fam135a, Dvl1, Cep295, Cc2d1b, Smarca4, Slc3a2, Sdha, Psma2, Mrpl32, Ccdc127, Akap1, Tfrc, Hdac5,
Slc7a1, Skp2, Nup93, Lmbrd2, Hes1, Gmcl1, Dsc1, Uchl5, Ro60, Pld4, Rad23b, Mief1, Lix1, Cdk11b, Abhd11, Trappc2b, Tyw1, Tbc1d15, Sbds, Mycbp, Zfand6, Slc33a1, Npm2, Hr, Arid3a,
Sdf4, Naa35, Dynlt1b, B3galt6, Pkmyt1, Pitpnb, Lsm14b, Lipk, Rab3ip, Clk4, Ccna2, BC049762, Ranbp3, Mrpl10, Lrrc46, Fam98a, Casp2, Styxl1, Stk32c, Smu1, Smc6, Sertad3, Rgl1, Psmg1, Mdh2,
Lrrc27, Kat6a, Gen1, Coa7, Arpc5, Arl5a, Prdm10, Oaz2, Eef1g, Bpifc, Strn, Napg, Tfg, Tdp2, Rmnd5a, Pomt1, Mrpl17, Arhgdib, Acot13, Tent4a, Sik1, Eprs1, Tpt1, Sbk1, Phc1,
Med26, Abcf3, Rab33b, Mideas, Herc4, Nampt, Jup, Galnt18, Sdhb, Lin54, Eif2s1, Casz1, Atp6v1d, Tmx3, Tmem116, Rpsa, Nfkbia, Erp29, Evpl, Casc3, Spdye4b, Rbak, Parp6, Ints2, Hopx,
Gdpd1, Rab8a, Hinfp, Eps15l1, Xpot, Spata1, Prkrip1, Pard6b, Hexim2, Gng5, Srr, Smg6, Htra2, Cnot8, Tmem127, Slc22a5, Mpc2, Dcaf6, Ciao1, Aadacl2, Ppm1a, Irf2bp2, Ifrd1, Tmem63b, Ticam1,
Mrpl14, Cc2d1a, Anapc15, Brme1, Fbxo5, Dnajc16, Anxa9, Acaa2, Rassf1, Prkn, Pacrg, Mrpl2, Klc4, Hnrnpa1, Fam220a, Cbx5, Selenoi, Ppp1r15b, Pex3, Mbd1, Man1b1, Adat2, Aasdh, Odad4, Senp5,
Nadsyn1, Nadk, Ercc2, Epg5, Dhcr7, Zbtb43, Ptpn23, Myl12a, Mnd1, Dop1a, Dlgap4, Tuba1b, Synrg, Mvd, Iqgap1, Dok4, Tubg1, Retreg3, Palb2, Nuf2, Eif3f, Dctn5, Clic4, Acbd5, Tiprl,
Rac1, Atp6v0d1, Ap2m1, Vps26c, Vapb, Klf9, Clp1, Phb2, Emg1, Cdkn2aip, Adtrp, Zfp94, Pum2, Nup107, Mettl8, Kiz, Ip6k2, Fem1c, Dcaf17, Cacul1, Chlsn, Slc38a12, Thra, Afg2a, Smim11,
Pabpc4, Nudt6, Nat9, Gpcpd1, Cfap20, Borcs5, Slc30a5, Pgrmc2, Mrpl49, Mmgt1, Fau, Zfp433, Ylpm1, Whrn, Wdr4, Vdac3, Rbbp6, Nmt2, Irf2bpl, Hp1bp3, Gm32687, Dsg3, Cox5b, Cdkl2, Sipa1l2,
Ppp4r3b, Hal, Rbpj, Ppfia1, Mob3a, Izumo4, Ccser2, Ap1s1, Aacs, Smap1, Lig4, Abhd13, Tmc6, Shoc2, Rbm5, Poc5, Mga, Ginm1, Exd2, Dnpep, Caap1, Bbip1, Npm1, Ctcf, Clptm1l,
Chrac1, Sik2, Rars2, Orc3, Macrod2, Liph, Grhl2, Etfrf1, Csnk1a1, Dnai7, Adam10, Zfp41, Tcf4, Sft2d2, Senp2, Mak16, Llgl2, Kdm4a, Hint3, Zfpl1, Tcta, Sec14l1, Rhoa, Lgalsl, Ddi2,
Cdca5, Senp3, Rab3gap2, Nemp1, Ncapg, Ilkap, Zfp750, Zbed4, Trim59, Safb2, Safb, Map3k2, Letm1, Hnrnpl, Garin5a, Epb41l2, Emc10, Atl2, Asf1a, Rb1cc1, Klk10, Gtf2h3, Eif2b1, Ddb1, Twsg1,
Tgm3, Mapk8, Gosr1, Creb5, Xtbd1, Rpp38, Smim13, Khdrbs1, Cdc34, Arhgdia, Brd10, Sae1, Ppfibp1, Pithd1, Tctn1, Sgta, Sbf1, Rtn3, Phf12, Fitm2, Esyt2, Atp5mj, Zbtb8os, Ypel5, Sirt6,
Rhebl1, Rbbp4, Opa1, Npc2, Micu1, Isca2, Fzd5, Dnase1l2, Capza2, Ankrd24, Zcwpw2, U2surp, Oard1, Nfya, Msh2, Inpp4a, Gpr19, Flot1, Cpsf1, Cacfd1, Azi2, Tut7, Taok2, Taf1a, Srsf9,
Prpf19, Pcmtd1, Nat10, Lamp1, Frmd6, Pabir1, C1galt1c1, Ap1g1, Sppl2b, Rpl9, Rorc, Park7, Lsm7, Lias, Eef2kmt, Dgat1, Cnnm4, Cisd2, Cav2, Calr, Bbs2, Plrg1, Pgap1, Nsfl1c, Ndufaf5,
Map4k1, Ints10, Faap100, Esf1, Eif3k, Dazap1, Cdv3, Borcs6, Atxn2l, Atg5, Stk38, Ndrg3, E2f2, Ccni, 2010109A12Rik, Usp38, Triap1, Prc1, Nup133, Mybl2, Itch, Gatc, Cacybp, Brap, Acad10,
Usp42, Timm50, Saysd1, Rfxank, Ppa1, Nbeal1, Mfsd8, Golga1, Mef2bl, Dock9, Borcs8, Arf1, Yipf2, Timm29, Smim12, Raly, Prdm4, Pip5k1a, Nup58, Med31, Krtdap, Kin, Gtpbp2, Cdca4, Atp5f1c,
4930563E22Rik, Sypl1, Shprh, Sh3gl1, Rpusd4, Otulin, Nxf1, Golga5, Sir2l1, Ebag9, Cnot4, Chmp5, Cdk7, Bag1, Atp5po, Zer1, Trim37, Tcf25, Rab5if, Nr4a1, Mthfsd, Mmd, Med4, Kifc5b, Jund,
Golga7, Efcab14, BC004004, Ankrd40, Zfp719, Tsga10, Fosb, Atl3, Svbp, Slc35e1, Samhd1, Rtcb, Rab35, Mtrr, Itprid2, Fastkd3, Dnajb9, Aopep, Virma, Ube2v1, Rbm39, Nutf2, Myo9b, Mtf2, Hsdl1,
Hjurp, Haus8, Dnaaf1, Ddx47, Dctpp1, A730008H23Rik, Zc3h3, Uspl1, Ube4a, Tmed9, Srsf1, Snx3, Rbm22, Parp1, Nup153, Nudt18, Mfap3l, Mapk7, Gm5617, Gsta13, Gars1, Etfdh, Eci2, Cog6, Avpi1,
Atg4d, Arhgap29, Arf4, 4930579G24Rik, Ppp2ca, Dhx8, Cltc, Apbb2, Arln, Uhrf2, Ttc4, Slc25a32, Rabgap1, Ppp1r8, Mcrs1, Lrp11, Lpin1, Dcaf13, Crocc, Chid1, Cep78, Cdt1, Birc2, Atxn3, Arhgef10l,
Zwint, Tmem41b, Rheb, Pik3ca, Aldh3b2, Zbtb21, Vgll4, Tbc1d7, Smap2, Slc31a2, S100a3, Rpl22, Pmm1, Pelo, Pagr1a, Nudt7, Nub1, Map2k7, Kansl3, Dram2, Chst12, Cept1, Arf6, Trmu, Tmem65,
Timm10, Stk3, Prkag1, Ppwd1, Phf7, Nek1, Naa30, Mrps17, Klhl38, Haus6, Ddx41, Cenpk, Cdkal1, Bap1, Arap2, Yif1b, Sys1, Prr14l, Naaa, Lgals12, Ctnnbl1, Zfand5, Upf1, Ube2d3, Snrnp70,
Qtrt2, Naa40, Hnrnpa3, Gpbp1, Gid8, Dido1, Dhx37, Cyrib, Coasy, Ccdc191, Zmym4, Zmym1, Stk40, Leng8, Lamtor3, Hsbp1, Ergic2, E4f1, Cox18, Cherp, Ccdc126, B3galnt2, Anxa5, 1810062G17Rik, Ralgapb,
Prpf3, Nomo1, Mrpl54, Coq10b, Clcn5, Atg16l1, Abca3, Abca17, Zfp609, Wiz, Tnrc18, Tmed5, Tfam, Tada2b, Slc29a3, Ppp1ccb, Ppp1cc, Plat, Pde1a, Otud7b, Slc60a2b, Lsm6, Lrch1, Gsta1, Gpatch8,
Dynlt1f, Dynlt1c, Cfap184, Ccdc18, Wdsub1, Timm13, Slc44a3, Rps11, Plekhf2, Lap3, AI429214, Xrcc1, Trmt5, Tram1, Slc38a6, Rfk, Prss22, Prps1l3, Pinlyp, Papss1, Osbpl3, Mrps24, Mipol1, Mapkap1, Kdsr,
Exph5, Cap1, Atp6v0a1, Sf3b1, Ralgapa2, Nelfa, Nadk2, Map2k4, Ctnnb1, Cnksr1, Zscan29, Xpc, Vps33a, Tasor2, Sfi1, Rad21, Ociad1, Neu1, Mcur1, Mcph1, Lsm3, Igsf9, Echdc3, Asap1, Ift54,
Tdp1, Ssna1, Spop, Snrnp48, Sgms2, Rcan3, Rap2a, Pkig, Mrps18b, Mpdu1, Golga7b, Efcab11, Anapc2, Agtpbp1, Zdhhc12, Zbtb44, Tm9sf2, Tex2, Tbc1d14, Srsf10, Phf21b, Ninj1, Ncbp2, Mbd2, Kxd1,
Itgb1, Fxr2, Cnnm2, Ncbp2as2, Srp14, Psmf1, Prrc2a, Poli, Mzt2, Dus2, Ddx28, Crybg1, Arl5b, Arhgap32, Ankrd11, Zfp692, Skic8, Vps13c, Urod, Ttc3, Tmem19, Mettl25b, Polr3k, Pigp, Pdap1,
Patl1, Mknk2, Isg20l2, Hectd3, Cluh, Ccs, Ccdc9, Ccdc87, Bud31, Blvrb, Zfp408, Zfp189, Ythdf2, Ube2g1, Tmcc3, Tead1, Tcf3, Stx7, Slc25a19, Serpini1, Psap, Pdcd10, Mrpl50, Mdp1, H4f16,
Fam227b, Eif2ak1, Dtwd1, Cog2, Zfp607b, Usp53, Tmem87a, Slc25a3, Rbm25, Pdrg1, Nr1d2, Lonp2, Larp4b, Gna11, Ganc, Btbd8, Zup1, Zfp28, Xrcc5, Usp14, Ttll5, Ssb, Srrm2, Ndufs5, Mkrn2,
Il22ra1, Grpel1, Erg28, Edn2, Dclre1b, Cox6a1, Cmtr1, Ccdc112, Arrb2, Ap4b1, Ahcyl1, Vkorc1, Tdrd7, Spg11, Rps16, Ppm1d, Mtg1, Ikzf5, Fam53a, Eif4h, Ddb2, Chrnb1, Ccne1, Bach1, Acadsb
